Organism: Homo sapiens
Source: Enrichr library Azimuth 2023
Set type: marker genes of a cell type
Resource: https://azimuth.hubmapconsortium.org/

Genes (9):
- CHRNA3 (cholinergic receptor nicotinic alpha 3 subunit)
- GAL (galanin and GMAP prepropeptide)
- NELL2 (neural EGFL like 2)
- NKAIN3 (sodium/potassium transporting ATPase interacting 3)
- PRPH (peripherin)
- ROBO2 (roundabout guidance receptor 2)
- RUNX1T1 (RUNX1 partner transcriptional co-repressor 1)
- SGCZ (sarcoglycan zeta)
- VIP (vasoactive intestinal peptide)

Gene list: Fetal Development-L2-Lung-Visceral Neurons
